Organism: Mus musculus
Source: Alliance of Genome Resources curated wild-type expression (part 2 of 2)
Aspect: anatomical structure
Further genes annotated only to more specific terms: 1040

Genes expressed here, continued:
- Nr5a1 (nuclear receptor subfamily 5, group A, member 1): (TS23, RNA in situ)
- Nr6a1: (TS23, RNA in situ)
- Nsd2: (TS23, RNA in situ)
- Nsmaf: (TS23, RNA in situ)
- Ntn3: (TS23, RNA in situ)
- Ntrk2: (TS23, RNA in situ)
- Numb (NUMB endocytic adaptor protein): (TS23, RNA in situ)
- Nxph3: (TS23, RNA in situ)
- Obox4: (TS23, RNA in situ)
- Obox5: (TS23, RNA in situ)
- Ogfrl1: (TS23, RNA in situ)
- Olig2: (TS23, RNA in situ)
- Onecut2: (TS23, RNA in situ)
- Onecut3: (TS23, RNA in situ)
- Osr1: (TS23, RNA in situ)
- Otp: (TS23, RNA in situ)
- Otub1: (TS23, RNA in situ)
- Otx2: (TS23, RNA in situ)
- Ovol1: (TS23, RNA in situ)
- Ovol2: (TS23, RNA in situ)
- Oxnad1: (TS23, RNA in situ)
- Parn: (TS23, RNA in situ)
- Patz1: (TS23, RNA in situ)
- Pax1: (TS23, RNA in situ)
- Pax9 (paired box 9): (TS23, RNA in situ)
- Pbrm1: (TS23, RNA in situ)
- Pbx1: (TS23, RNA in situ)
- Pbx2: (TS23, RNA in situ)
- Pbx4: (TS23, RNA in situ)
- Pcbd2: (TS23, RNA in situ)
- Pcgf1 (polycomb group ring finger 1): (TS23, RNA in situ)
- Pcgf3: (TS23, RNA in situ)
- Pcgf6: (TS23, RNA in situ)
- Pdgfc: (TS24, immunohistochemistry) PMID:11744381; (TS23, RNA in situ)
- Pdgfd: (TS23, RNA in situ)
- Pdgfra: (TS23, RNA in situ)
- Pdgfrb: (TS25, RNA in situ)
- Pdlim1: (TS23, RNA in situ)
- Pdlim3: (TS23, RNA in situ)
- Pdlim4: (TS23, RNA in situ)
- Peg3: (TS23, RNA in situ)
- Pelo: (TS25, RNA in situ); (TS23, RNA in situ)
- Per1: (TS23, RNA in situ)
- Pex2: (TS23, RNA in situ)
- Pex5: (TS23, RNA in situ)
- Pfkp: (TS23, RNA in situ)
- Pglyrp1: (TS23, RNA in situ)
- Pgr: (TS23, RNA in situ); (TS27, immunohistochemistry) PMID:17574608; 2 more
- Pgrmc1: (TS23, RNA in situ)
- Phb2: (TS23, RNA in situ)
- Phf1: (TS23, RNA in situ)
- Phf10: (TS23, RNA in situ)
- Phf12: (TS23, RNA in situ)
- Phf19: (TS23, RNA in situ)
- Phf21a: (TS23, RNA in situ)
- Phf23: (TS23, RNA in situ)
- Phf3: (TS23, RNA in situ)
- Phox2b (paired-like homeobox 2b): (TS23, RNA in situ)
- Pias1: (TS23, RNA in situ)
- Pias2: (TS23, RNA in situ)
- Pias3: (TS23, RNA in situ)
- Pik3r1: (TS23, RNA in situ)
- Pik3r3: (TS23, RNA in situ)
- Pitx1: (TS23, RNA in situ)
- Pitx2: (TS23, RNA in situ)
- Pitx3: (TS23, RNA in situ)
- Piwil2: (TS23, RNA in situ)
- Pja1 (praja ring finger ubiquitin ligase 1): (TS23, RNA in situ)
- Pkhd1l1: (TS23, RNA in situ)
- Pkig: (TS23, RNA in situ)
- Pknox1: (TS23, RNA in situ)
- Plag1: (TS23, RNA in situ)
- Plagl1 (pleiomorphic adenoma gene-like 1): (TS23, RNA in situ)
- Plagl2: (TS23, RNA in situ)
- Plcb2: (TS23, RNA in situ)
- Plcb4: (TS23, RNA in situ)
- Plekhf2: (TS23, RNA in situ)
- Plekhh1: (TS23, RNA in situ)
- Plxna1: (TS23, RNA in situ)
- Plxna2 (plexin A2): (TS23, RNA in situ)
- Plxna3: (TS23, RNA in situ)
- Plxnc1: (TS23, RNA in situ)
- Pms1: (TS23, RNA in situ)
- Pole3: (TS23, RNA in situ)
- Pole4: (TS23, RNA in situ)
- Polr1h: (TS23, RNA in situ)
- Polr3k: (TS23, RNA in situ)
- Porcn: (TS23, RNA in situ)
- Postn: (TS23, RNA in situ)
- Pou2f1 (POU domain, class 2, transcription factor 1): (TS23, RNA in situ)
- Pou2f2 (POU domain, class 2, transcription factor 2): (TS23, RNA in situ)
- Pou2f3: (TS23, RNA in situ)
- Pou3f3: (TS23, RNA in situ)
- Ppard: (TS23, RNA in situ)
- Ppbp: (TS23, RNA in situ)
- Ppp1r14b: (TS23, RNA in situ)
- Ppp2ca: (TS23, RNA in situ)
- Ppp2cb: (TS23, RNA in situ)
- Ppp2r1a: (TS23, RNA in situ)
- Ppp2r1b: (TS23, RNA in situ)
- Ppp2r2c: (TS23, RNA in situ)
- Ppp3ca: (TS23, RNA in situ)
- Prdm1: (TS23, RNA in situ)
- Prdm15 (PR domain containing 15): (TS23, RNA in situ)
- Prdm4: (TS23, RNA in situ)
- Prdm5: (TS23, RNA in situ)
- Prdx5: (TS23, RNA in situ)
- Preb: (TS23, RNA in situ)
- Prkcb: (TS23, RNA in situ)
- Prkce: (TS23, RNA in situ)
- Prox1: (TS23, RNA in situ)
- Prrx1: (TS23, RNA in situ)
- Prrx2: (TS23, RNA in situ)
- Prune2: (TS23, RNA in situ)
- Ptch1: (TS23, RNA in situ)
- Ptf1a (pancreas specific transcription factor, 1a): (TS23, RNA in situ)
- Ptgr1: (TS23, RNA in situ)
- Ptk2: (TS25, RNA in situ)
- Pxn: (TS23, RNA in situ)
- Pygo1: (TS23, RNA in situ)
- Rab1a: (TS23, RNA in situ)
- Rab3ip (RAB3A interacting protein): (TS23, RNA in situ)
- Rabgef1: (TS23, RNA in situ)
- Rac1: (TS25, RNA in situ)
- Rac3: (TS23, RNA in situ)
- Rack1: (TS23, RNA in situ)
- Rad18: (TS23, RNA in situ)
- Raf1: (TS23, RNA in situ)
- Rai1: (TS23, RNA in situ)
- Rapgef1: (TS23, RNA in situ)
- Rara: (TS23, RNA in situ)
- Rarg: (TS23, RNA in situ)
- Rarres2: (TS23, RNA in situ)
- Rassf8: (TS23, RNA in situ)
- Rbak: (TS23, RNA in situ)
- Rbbp5 (retinoblastoma binding protein 5, histone lysine methyltransferase complex subunit): (TS23, RNA in situ)
- Rbm4: (TS23, RNA in situ)
- Rbpjl: (TS23, RNA in situ)
- Rbpms: (TS23, RNA in situ)
- Rbx1: (TS23, RNA in situ)
- Rcor2: (TS23, RNA in situ)
- Rdh10: (TS24, RNA in situ) PMID:17849458
- Rela: (TS23, RNA in situ)
- Rere: (TS23, RNA in situ)
- Rest: (TS23, RNA in situ)
- Ret (ret proto-oncogene): (TS23, RNA in situ)
- Rfc1: (TS23, RNA in situ)
- Rfx3: (TS23, RNA in situ)
- Rfx4: (TS23, RNA in situ)
- Rfx5: (TS23, RNA in situ)
- Rfxank (regulatory factor X-associated ankyrin-containing protein): (TS23, RNA in situ)
- Rgs2: (TS23, RNA in situ)
- Rgs5: (TS25, RNA in situ)
- Rhobtb1: (TS23, RNA in situ)
- Rhox4b: (TS23, RNA in situ)
- Rhox9: (TS23, RNA in situ)
- Rimkla: (TS23, RNA in situ)
- Ring1 (ring finger protein 1): (TS23, RNA in situ)
- Rlf: (TS23, RNA in situ)
- Rlim: (TS23, RNA in situ)
- Rnf103: (TS23, RNA in situ)
- Rnf11: (TS23, RNA in situ)
- Rnf111: (TS23, RNA in situ)
- Rnf112: (TS23, RNA in situ)
- Rnf113a1 (ring finger protein 113A1): (TS23, RNA in situ)
- Rnf114: (TS23, RNA in situ)
- Rnf115: (TS23, RNA in situ)
- Rnf128: (TS23, RNA in situ)
- Rnf130 (ring finger protein 130): (TS23, RNA in situ)
- Rnf14: (TS23, RNA in situ)
- Rnf145: (TS23, RNA in situ)
- Rnf149: (TS23, RNA in situ)
- Rnf167: (TS23, RNA in situ)
- Rnf168: (TS23, RNA in situ)
- Rnf180: (TS23, RNA in situ)
- Rnf187: (TS25, RNA in situ)
- Rnf19a: (TS23, RNA in situ)
- Rnf220: (TS23, RNA in situ)
- Rnf24: (TS23, RNA in situ)
- Rnf25: (TS23, RNA in situ)
- Rnf32: (TS23, RNA in situ)
- Rnf41: (TS23, RNA in situ)
- Rnf43: (TS23, RNA in situ)
- Rnf44: (TS23, RNA in situ)
- Rnf5: (TS23, RNA in situ)
- Rnf6: (TS23, RNA in situ)
- Robo4: (TS23, RNA in situ)
- Rock2: (TS23, RNA in situ)
- Ror1: (TS25, RNA in situ)
- Ror2: (TS25, RNA in situ)
- Rpsa: (TS23, RNA in situ)
- Rreb1: (TS23, RNA in situ)
- Rspo1: (TS25, RNA in situ)
- Rspo2 (R-spondin 2): (TS25, RNA in situ)
- Rspo3 (R-spondin 3): (TS25, RNA in situ)
- Rspo4: (TS28, RNA in situ); (TS25, RNA in situ)
- Rtn2: (TS23, RNA in situ)
- Rtn3: (TS23, RNA in situ)
- Rtn4: (TS23, RNA in situ)
- Runx1: (TS23, RNA in situ)
- Runx2: (TS23, RNA in situ)
- Runx3: (TS23, RNA in situ)
- Rxra: (TS23, RNA in situ)
- Rxrb: (TS23, RNA in situ)
- Rxrg: (TS23, RNA in situ)
- Rybp: (TS23, RNA in situ)
- S1pr2: (TS23, RNA in situ)
- S1pr3 (sphingosine-1-phosphate receptor 3): (TS23, RNA in situ)
- Sap18: (TS23, RNA in situ)
- Sap30bp: (TS23, RNA in situ)
- Sart1: (TS23, RNA in situ)
- Satb1: (TS23, RNA in situ)
- Scaper: (TS23, RNA in situ)
- Scarb2 (scavenger receptor class B, member 2): (TS23, RNA in situ)
- Schip1: (TS23, RNA in situ)
- Scmh1: (TS25, RNA in situ); (TS23, RNA in situ)
- Scube1: (TS23, RNA in situ)
- Sdc2: (TS23, RNA in situ)
- Sdc3 (syndecan 3): (TS23, RNA in situ)
- Sdc4: (TS23, RNA in situ)
- Sdcbp: (TS23, RNA in situ)
- Sel1l: (TS23, RNA in situ)
- Sema3b: (TS23, RNA in situ)
- Sema3c: (TS23, RNA in situ)
- Sema3f: (TS23, RNA in situ)
- Sema4f: (TS23, RNA in situ)
- Sema5a: (TS23, RNA in situ)
- Sema5b: (TS23, RNA in situ)
- Sema6c: (TS23, RNA in situ)
- Sertad1: (TS23, RNA in situ)
- Sf3a2: (TS23, RNA in situ)
- Sfrp1: (TS23, RNA in situ)
- Sh3rf1: (TS23, RNA in situ)
- Sharpin: (TS23, RNA in situ)
- Sin3a: (TS23, RNA in situ)
- Six1: (TS23, RNA in situ)
- Six2: (TS23, RNA in situ)
- Six5: (TS23, RNA in situ)
- Six6: (TS23, RNA in situ)
- Skp1: (TS23, RNA in situ)
- Slc14a1: (TS23, RNA in situ)
- Slc30a7: (TS23, RNA in situ)
- Slc30a9: (TS23, RNA in situ)
- Slit1: (TS23, RNA in situ)
- Slit3: (TS25, RNA in situ) PMID:10349621; (TS24, RNA in situ) PMID:10349621
- Smad2: (TS23, RNA in situ)
- Smad3: (TS23, RNA in situ)
- Smad5: (TS23, RNA in situ)
- Smad7: (TS23, RNA in situ)
- Smarca1 (SNF2 related chromatin remodeling ATPase 1): (TS23, RNA in situ)
- Smarca2: (TS23, RNA in situ)
- Smarca4: (TS23, RNA in situ)
- Smarcal1: (TS23, RNA in situ)
- Smarcc1: (TS23, RNA in situ)
- Smarcc2: (TS23, RNA in situ)
- Smarcd1: (TS23, RNA in situ)
- Smarcd2: (TS23, RNA in situ)
- Smarcd3: (TS23, RNA in situ)
- Smarce1: (TS23, RNA in situ)
- Smndc1: (TS23, RNA in situ)
- Smo (smoothened, frizzled class receptor): (TS23, RNA in situ)
- Smurf1: (TS23, RNA in situ)
- Smurf2: (TS23, RNA in situ)
- Snai1: (TS23, RNA in situ); (TS25, RNA in situ)
- Snai2: (TS23, RNA in situ); (TS25, RNA in situ)
- Snai3: (TS25, RNA in situ)
- Snapc2: (TS23, RNA in situ)
- Snapc4 (small nuclear RNA activating complex, polypeptide 4): (TS23, RNA in situ)
- Snapc5: (TS23, RNA in situ)
- Snf8: (TS23, RNA in situ)
- Sntg2: (TS27, RNA in situ)
- Snw1: (TS23, RNA in situ)
- Sox10: (TS25, RNA in situ); (TS23, RNA in situ)
- Sox12: (TS23, RNA in situ)
- Sox14: (TS23, RNA in situ)
- Sox15: (TS23, RNA in situ)
- Sox17: (TS23, RNA in situ)
- Sox18: (TS23, RNA in situ)
- Sox30: (TS23, RNA in situ)
- Sox7: (TS23, RNA in situ)
- Sox8: (TS23, RNA in situ)
- Sox9: (TS23, immunohistochemistry) PMID:31669249; (TS23, RNA in situ)
- Sp1 (trans-acting transcription factor 1): (TS23, RNA in situ)
- Sp2: (TS23, RNA in situ)
- Sp6 (trans-acting transcription factor 6): (TS23, RNA in situ)
- Sp7: (TS23, RNA in situ)
- Sprr1a: (TS28, RNA in situ); (TS25, RNA in situ)
- Sqstm1: (TS23, RNA in situ)
- Sra1: (TS23, RNA in situ)
- Srd5a2: (TS25, RNA in situ); (TS28, RNA in situ)
- Srebf1: (TS23, RNA in situ)
- Srebf2: (TS23, RNA in situ)
- Ssr1: (TS23, RNA in situ)
- Ssr2 (signal sequence receptor, beta): (TS23, RNA in situ)
- Ssrp1: (TS23, RNA in situ)
- Sst: (TS23, RNA in situ)
- St6gal2: (TS23, RNA in situ)
- Stab1: (TS23, RNA in situ)
- Stat2: (TS23, RNA in situ)
- Stat3: (TS23, RNA in situ)
- Stat4: (TS23, RNA in situ)
- Stat5a (signal transducer and activator of transcription 5A): (TS23, RNA in situ)
- Stat5b (signal transducer and activator of transcription 5B): (TS23, RNA in situ)
- Stat6: (TS23, RNA in situ)
- Stbd1: (TS23, RNA in situ)
- Stmn1: (TS23, RNA in situ)
- Stmn2: (TS23, RNA in situ)
- Ston1: (TS23, RNA in situ)
- Sub1: (TS23, RNA in situ)
- Supt3: (TS23, RNA in situ)
- Supt4a: (TS23, RNA in situ)
- Supt5: (TS23, RNA in situ)
- Supt6: (TS23, RNA in situ)
- Tab1 (TGF-beta activated kinase 1/MAP3K7 binding protein 1): (TS23, RNA in situ)
- Tacc2: (TS23, RNA in situ)
- Taf1: (TS23, RNA in situ)
- Taf11: (TS23, RNA in situ)
- Taf4b: (TS23, RNA in situ)
- Taf5l: (TS23, RNA in situ)
- Taf7: (TS23, RNA in situ)
- Taf9: (TS23, RNA in situ)
- Tagln: (TS23, RNA in situ)
- Tardbp: (TS23, RNA in situ)
- Tbc1d2b: (TS23, RNA in situ)
- Tbl3: (TS23, RNA in situ)
- Tbpl1: (TS23, RNA in situ)
- Tbx1: (TS23, RNA in situ)
- Tbx15: (TS23, RNA in situ)
- Tbx19: (TS23, RNA in situ)
- Tbx2: (TS23, RNA in situ)
- Tbx20: (TS23, RNA in situ)
- Tbx3: (TS23, RNA in situ)
- Tbx4: (TS23, RNA in situ)
- Tbx5: (TS23, RNA in situ)
- Tbx6: (TS23, RNA in situ)
- Tcea2: (TS23, RNA in situ)
- Tcf12: (TS23, RNA in situ)
- Tcf20: (TS23, RNA in situ)
- Tcf21: (TS23, RNA in situ)
- Tcf23: (TS23, RNA in situ)
- Tcf25: (TS23, RNA in situ)
- Tcf3: (TS23, RNA in situ)
- Tcf7: (TS23, RNA in situ)
- Tcf7l1 (transcription factor 7 like 1 (T cell specific, HMG box)): (TS23, RNA in situ)
- Tead1: (TS23, RNA in situ)
- Tead2: (TS23, RNA in situ)
- Tead3: (TS23, RNA in situ)
- Tef: (TS23, RNA in situ)
- Tfam: (TS23, RNA in situ)
- Tfap2a: (TS23, RNA in situ)
- Tfap2c (transcription factor AP-2, gamma): (TS23, RNA in situ)
- Tfap2d (transcription factor AP-2, delta): (TS23, RNA in situ)
- Tfcp2: (TS23, RNA in situ)
- Tfdp1: (TS23, RNA in situ)
- Tfe3: (TS23, RNA in situ)
- Tgfb2: (TS23, RNA in situ)
- Tgfbr2: (TS23, RNA in situ)
- Tgif1: (TS23, RNA in situ)
- Tgif2lx1: (TS23, RNA in situ)
- Thap1: (TS23, RNA in situ)
- Thap3: (TS23, RNA in situ)
- Thap7: (TS23, RNA in situ)
- Thbd: (TS23, RNA in situ)
- Thbs1 (thrombospondin 1): (TS23, RNA in situ)
- Thbs3: (TS23, RNA in situ)
- Thra (thyroid hormone receptor alpha): (TS23, RNA in situ)
- Thrap3: (TS23, RNA in situ)
- Tiam2: (TS23, RNA in situ)
- Ticam1: (TS23, RNA in situ)
- Tigd5 (tigger transposable element derived 5): (TS23, RNA in situ)
- Timm10: (TS23, RNA in situ)
- Timm13: (TS23, RNA in situ)
- Timm9: (TS23, RNA in situ)
- Tjp2: (TS27, RNA in situ)
- Tlx1: (TS23, RNA in situ)
- Tlx2 (T cell leukemia, homeobox 2): (TS23, RNA in situ)
- Tlx3: (TS23, RNA in situ)
- Tmprss2: (TS25, RNA in situ)
- Tmprss4: (TS23, RNA in situ)
- Tnfaip3: (TS23, RNA in situ)
- Tnfrsf10b: (TS23, RNA in situ)
- Tnfrsf12a: (TS23, RNA in situ)
- Tnfsf11: (TS23, RNA in situ)
- Tnfsf13b: (TS23, RNA in situ)
- Tnnc2: (TS27, RNA in situ)
- Tnnt3: (TS27, RNA in situ)
- Tnr: (TS23, RNA in situ)
- Tomm20: (TS23, RNA in situ)
- Tomm22: (TS23, RNA in situ)
- Tox: (TS23, RNA in situ)
- Tox3: (TS23, RNA in situ)
- Traf2: (TS23, RNA in situ)
- Traf3: (TS23, RNA in situ)
- Traf4: (TS23, RNA in situ)
- Traf5: (TS23, RNA in situ)
- Traf7: (TS23, RNA in situ)
- Trak2: (TS23, RNA in situ)
- Trerf1: (TS23, RNA in situ)
- Trim13: (TS23, RNA in situ)
- Trim14: (TS23, RNA in situ)
- Trim16: (TS23, RNA in situ)
- Trim2: (TS23, RNA in situ)
- Trim21: (TS23, RNA in situ)
- Trim26: (TS23, RNA in situ)
- Trim27: (TS23, RNA in situ)
- Trim3: (TS23, RNA in situ)
- Trim30a (tripartite motif-containing 30A): (TS23, RNA in situ)
- Trim33: (TS23, RNA in situ)
- Trim35: (TS23, RNA in situ)
- Trim37: (TS23, RNA in situ)
- Trim39: (TS23, RNA in situ)
- Trim44: (TS23, RNA in situ)
- Trim45: (TS23, RNA in situ)
- Trim59 (tripartite motif-containing 59): (TS23, RNA in situ)
- Trim68: (TS23, RNA in situ)
- Trip12 (thyroid hormone receptor interactor 12): (TS23, RNA in situ)
- Trip4: (TS23, RNA in situ)
- Trp53: (TS23, RNA in situ)
- Trp63: (TS27, immunohistochemistry) PMID:23620512; (TS23, RNA in situ); 1 more
- Trpm5: (TS23, RNA in situ)
- Trps1: (TS23, RNA in situ)
- Tsc22d1: (TS23, RNA in situ)
- Tshz1 (teashirt zinc finger family member 1): (TS23, RNA in situ)
- Tshz2: (TS23, RNA in situ)
- Tspan12 (tetraspanin 12): (TS23, RNA in situ)
- Tspan13: (TS23, RNA in situ)
- Tst: (TS23, RNA in situ)
- Tut1 (terminal uridylyl transferase 1, U6 snRNA-specific): (TS23, RNA in situ)
- Tut7: (TS23, RNA in situ)
- Twist1: (TS25, RNA in situ); (TS23, RNA in situ)
- Twist2: (TS23, RNA in situ); (TS25, RNA in situ); 1 more
- U2af1: (TS23, RNA in situ)
- Ubp1: (TS23, RNA in situ)
- Uhrf1: (TS23, RNA in situ)
- Uhrf2: (TS23, RNA in situ)
- Unc5c: (TS23, RNA in situ)
- Uncx: (TS23, RNA in situ)
- Upk1b: (TS23, RNA in situ); (TS25, RNA in situ)
- Upk3a: (TS25, RNA in situ); (TS23, RNA in situ)
- Upk3bl: (TS23, RNA in situ)
- Usf1: (TS23, RNA in situ)
- Usf2: (TS23, RNA in situ)
- Uty: (TS23, RNA in situ)
- Vangl2: (TS23, RNA in situ)
- Vdr (vitamin D (1,25-dihydroxyvitamin D3) receptor): (TS23, RNA in situ)
- Vegfa: (TS23, RNA in situ)
- Vegfc: (TS23, RNA in situ)
- Vezf1: (TS23, RNA in situ)
- Vps26b: (TS23, RNA in situ)
- Wbp4: (TS23, RNA in situ)
- Wdfy2: (TS23, RNA in situ)
- Wdr77 (WD repeat domain 77): (TS25, RNA in situ)
- Wif1: (TS28, RNA in situ); (TS25, RNA in situ); 1 more
- Wiz: (TS23, RNA in situ)
- Wnt1: (TS25, RNA in situ)
- Wnt10a: (TS28, RNA in situ); (TS25, RNA in situ)
- Wnt11: (TS25, RNA in situ); (TS28, RNA in situ)
- Wnt16: (TS23, RNA in situ); (TS25, RNA in situ); 1 more
- Wnt2: (TS28, RNA in situ); (TS23, RNA in situ); 1 more
- Wnt2b: (TS25, RNA in situ); (TS28, RNA in situ)
- Wnt3a: (TS25, RNA in situ); (TS28, RNA in situ); 1 more
- Wnt4: (TS23, RNA in situ); (TS25, RNA in situ); 1 more
- Wnt5a: (TS25, RNA in situ); (TS28, RNA in situ); 1 more
- Wnt5b: (TS28, RNA in situ); (TS25, RNA in situ)
- Wnt6: (TS25, RNA in situ); (TS28, RNA in situ)
- Wnt7b: (TS28, RNA in situ); (TS23, RNA in situ); 1 more
- Wnt9a: (TS28, RNA in situ)
- Wt1: (TS23, RNA in situ); (TS25, RNA in situ)
- Wwtr1: (TS23, RNA in situ)
- Xbp1: (TS23, RNA in situ)
- Yaf2: (TS23, RNA in situ)
- Yeats4 (YEATS domain containing 4): (TS23, RNA in situ)
- Zbtb16: (TS23, RNA in situ)
- Zbtb21: (TS23, RNA in situ)
- Zbtb24: (TS23, RNA in situ)
- Zbtb25: (TS23, RNA in situ)
- Zbtb35: (TS23, RNA in situ)
- Zbtb38: (TS23, RNA in situ)
- Zbtb4: (TS23, RNA in situ)
- Zbtb40 (zinc finger and BTB domain containing 40): (TS23, RNA in situ)
- Zbtb44: (TS23, RNA in situ)
- Zbtb48: (TS23, RNA in situ)
- Zbtb49: (TS23, RNA in situ)
- Zbtb7a: (TS23, RNA in situ)
- Zbtb7b: (TS23, RNA in situ)
- Zbtb8b: (TS23, RNA in situ)
- Zbtb9: (TS23, RNA in situ)
- Zc3h3: (TS23, RNA in situ)
- Zdhhc1: (TS23, RNA in situ)
- Zdhhc7: (TS23, RNA in situ)
- Zeb1: (TS23, RNA in situ)
- Zeb2: (TS25, RNA in situ); (TS23, RNA in situ)
- Zfand1: (TS23, RNA in situ)
- Zfand4: (TS23, RNA in situ)
- Zfhx2: (TS23, RNA in situ)
- Zfhx3: (TS23, RNA in situ)
- Zfhx4: (TS23, RNA in situ)
- Zfp1: (TS23, RNA in situ)
- Zfp105: (TS23, RNA in situ)
- Zfp106: (TS23, RNA in situ)
- Zfp11: (TS23, RNA in situ)
- Zfp12: (TS23, RNA in situ)
- Zfp13: (TS23, RNA in situ)
- Zfp14: (TS23, RNA in situ)
- Zfp146: (TS23, RNA in situ)
- Zfp180: (TS23, RNA in situ)
- Zfp2: (TS23, RNA in situ)
- Zfp202: (TS23, RNA in situ)
- Zfp207: (TS23, RNA in situ)
- Zfp212 (Zinc finger protein 212): (TS23, RNA in situ)
- Zfp213: (TS23, RNA in situ)
- Zfp217: (TS23, RNA in situ)
- Zfp219: (TS23, RNA in situ)
- Zfp251: (TS23, RNA in situ)
- Zfp27: (TS23, RNA in situ)
- Zfp275 (zinc finger protein 275): (TS23, RNA in situ)
- Zfp276: (TS23, RNA in situ)
- Zfp277: (TS23, RNA in situ)
- Zfp28: (TS23, RNA in situ)
- Zfp282: (TS23, RNA in situ)
- Zfp292: (TS23, RNA in situ)
- Zfp3: (TS23, RNA in situ)
- Zfp30: (TS23, RNA in situ)
- Zfp316: (TS23, RNA in situ)
- Zfp318: (TS23, RNA in situ)
- Zfp319: (TS23, RNA in situ)
- Zfp322a: (TS23, RNA in situ)
- Zfp324: (TS23, RNA in situ)
- Zfp334: (TS23, RNA in situ)
- Zfp346: (TS23, RNA in situ)
- Zfp354b: (TS23, RNA in situ)
- Zfp354c: (TS23, RNA in situ)
- Zfp36: (TS23, RNA in situ)
- Zfp369: (TS23, RNA in situ)
- Zfp36l1: (TS23, RNA in situ)
- Zfp382: (TS23, RNA in situ)
- Zfp384: (TS23, RNA in situ)
- Zfp385a: (TS23, RNA in situ)
- Zfp397: (TS23, RNA in situ)
- Zfp398: (TS23, RNA in situ)
- Zfp410: (TS23, RNA in situ)
- Zfp426: (TS23, RNA in situ)
- Zfp446: (TS23, RNA in situ)
- Zfp449: (TS23, RNA in situ)
- Zfp454: (TS23, RNA in situ)
- Zfp46: (TS23, RNA in situ)
- Zfp462: (TS23, RNA in situ)
- Zfp467 (zinc finger protein 467): (TS23, RNA in situ)
- Zfp472: (TS23, RNA in situ)
- Zfp473: (TS23, RNA in situ)
- Zfp51: (TS23, RNA in situ)
- Zfp513: (TS23, RNA in situ)
- Zfp516: (TS23, RNA in situ)
- Zfp523: (TS23, RNA in situ)
- Zfp524: (TS23, RNA in situ)
- Zfp526: (TS23, RNA in situ)
- Zfp536: (TS23, RNA in situ)
- Zfp553: (TS23, RNA in situ)
- Zfp563: (TS23, RNA in situ)
- Zfp566: (TS23, RNA in situ)
- Zfp57 (zinc finger protein 57): (TS23, RNA in situ)
- Zfp580 (zinc finger protein 580): (TS23, RNA in situ)
- Zfp583 (zinc finger protein 583): (TS23, RNA in situ)
- Zfp59: (TS23, RNA in situ)
- Zfp592: (TS23, RNA in situ)
- Zfp607b (zinc finger protein 607B): (TS23, RNA in situ)
- Zfp612: (TS23, RNA in situ)
- Zfp626: (TS23, RNA in situ)
- Zfp628: (TS23, RNA in situ)
- Zfp629 (zinc finger protein 629): (TS23, RNA in situ)
- Zfp638: (TS23, RNA in situ)
- Zfp646 (zinc finger protein 646): (TS23, RNA in situ)
- Zfp653: (TS23, RNA in situ)
- Zfp655: (TS23, RNA in situ)
- Zfp661 (zinc finger protein 661): (TS23, RNA in situ)
- Zfp677: (TS23, RNA in situ)
- Zfp688: (TS23, RNA in situ)
- Zfp689: (TS23, RNA in situ)
- Zfp692: (TS23, RNA in situ)
- Zfp697: (TS23, RNA in situ)
- Zfp703: (TS23, RNA in situ)
- Zfp712: (TS23, RNA in situ)
- Zfp719 (zinc finger protein 719): (TS23, RNA in situ)
- Zfp740: (TS23, RNA in situ)
- Zfp760: (TS23, RNA in situ)
- Zfp764: (TS23, RNA in situ)
- Zfp768: (TS23, RNA in situ)
- Zfp773: (TS23, RNA in situ)
- Zfp777: (TS23, RNA in situ)
- Zfp780b: (TS23, RNA in situ)
- Zfp787 (zinc finger protein 787): (TS23, RNA in situ)
- Zfp820: (TS23, RNA in situ)
- Zfp825: (TS23, RNA in situ)
- Zfp84: (TS23, RNA in situ)
- Zfp868: (TS23, RNA in situ)
- Zfp879: (TS23, RNA in situ)
- Zfp9: (TS23, RNA in situ)
- Zfp90: (TS23, RNA in situ)
- Zfp91: (TS23, RNA in situ)
- Zfp92: (TS23, RNA in situ)
- Zfp937: (TS23, RNA in situ)
- Zfp94: (TS23, RNA in situ)
- Zfp97: (TS23, RNA in situ)
- Zfp974: (TS23, RNA in situ)
- Zfpl1: (TS23, RNA in situ)
- Zfpm1: (TS23, RNA in situ)
- Zfx: (TS23, RNA in situ)
- Zfy1: (TS23, RNA in situ)
- Zfyve16: (TS23, RNA in situ)
- Zfyve27: (TS23, RNA in situ)
- Zfyve9: (TS23, RNA in situ)
- Zhx1: (TS23, RNA in situ)
- Zhx3: (TS23, RNA in situ)
- Zic2: (TS23, RNA in situ)
- Zic3: (TS23, RNA in situ)
- Zic4: (TS23, RNA in situ)
- Zik1: (TS23, RNA in situ)
- Zim1: (TS23, RNA in situ)
- Zkscan16: (TS23, RNA in situ)
- Zkscan3 (zinc finger with KRAB and SCAN domains 3): (TS23, RNA in situ)
- Zkscan6: (TS23, RNA in situ)
- Zkscan8: (TS23, RNA in situ)
- Zmat3: (TS23, RNA in situ)
- Zmat5: (TS23, RNA in situ)
- Zmiz1 (zinc finger, MIZ-type containing 1): (TS23, RNA in situ)
- Zmym3: (TS23, RNA in situ)
- Zmym4: (TS23, RNA in situ)
- Zmym5: (TS23, RNA in situ)
- Zmynd19: (TS23, RNA in situ)
- Znrf1: (TS23, RNA in situ)
- Zpr1: (TS23, RNA in situ)
- Zranb1: (TS23, RNA in situ)
- Zscan2: (TS23, RNA in situ)
- Zscan21: (TS23, RNA in situ)
- Zxdb: (TS23, RNA in situ)
- Zyx: (TS23, RNA in situ)

Structure: urethra of male
The urethra of male (TS:23-TS:28). From TS:23 to TS:27, urethra of male is comprised of pelvic urethra of male and phallic urethra of male. At TS:28, urethra of male is comprised of prostatic urethra, pelvic urethra of male and penile urethra.
Identifier: EMAPA:18692
Parent terms: is a urethra; part of urinary system
Child terms with annotated genes: phallic urethra of male (108); pelvic urethra of male (296); bulbourethral gland of male (14); prostate gland (1153); male urethral gland (9); prostatic urethra (28); penile urethra (5); verumontanum (1); male urethral gland bud (1)
